foveal hypoplasia 1
Drosophila melanogaster, Alliance of Genome Resources disease annotations

A retinal disease characterized by foveal hypoplasia with decreased visual acuity, nystagmus and lack of aniridia that has material basis in heterozygous mutation in the PAX6 gene on chromosome 11p13.

Identifier: DOID:0070530
Synonyms: FOVEAL HYPOPLASIA 1 WITH OR WITHOUT ANTERIOR SEGMENT ANOMALIES; foveal hypoplasia 1 with or without anterior segment anomalies and/or cataract; Foveal Hypoplasia and Presenile Cataract Syndrome; Foveal hypoplasia, congenital nystagmus, corneal pannus, and presenile cataracts; foveal hypoplasia, presenile cataract; foveal hypoplasia with or without anterior segment anomalies
Parent terms: is a autosomal dominant disease; is a syndrome; is a corneal dystrophy; is a retinal disease; is a cataract; is a Foveal Hypoplasia
Evidence codes: IEA electronic annotation

Associated genes (1):
- toy (twin of eyeless): implicated via orthology, IEA based on PAX6 (Hsa)
